Organism: Homo sapiens
Source: Harmonizome dataset GO Biological Process Annotations
Set type: biological process
Association: gene-biological process associations from curated gene annotations
Measurement: association by literature curation

Genes (17):
CRCP, POLR1C, POLR1D, POLR2E, POLR2F, POLR2H, POLR2K, POLR2L, POLR3A, POLR3B, POLR3C, POLR3D, POLR3F, POLR3G, POLR3GL, POLR3H, POLR3K

Set: transcription elongation from rna polymerase iii promoter
The extension of an RNA molecule after transcription initiation and promoter clearance at an RNA polymerase III promoter by the addition of ribonucleotides catalyzed by RNA polymerase III. (Gene Ontology, GO_0006385)
Link: http://amigo.geneontology.org/amigo/term/GO:0006385
